Organism: Homo sapiens
Source: Enrichr library Reactome Pathways 2024
Set type: genes taking part in a curated pathway
Resource: https://reactome.org/download-data

Genes (85):
ABL1, ADRM1, CBFB, CCNH, CDK7, GATA1, GATA2, GATA3, H2AB1, H2AC14, H2AC18, H2AC20, H2AC4, H2AC6, H2AC7, H2AJ, H2AX, H2AZ2, H2BC1, H2BC11, H2BC12, H2BC12L, H2BC13, H2BC14, H2BC15,
H2BC17, H2BC21, H2BC26, H2BC3, H2BC4, H2BC5, H2BC9, H3-3A, H3C15, H3C8, H4C1, ITCH, KMT2A, LDB1, LMO1, LMO2, MNAT1, MYB, PSMA1, PSMA2, PSMA3, PSMA4, PSMA5, PSMA6, PSMA7,
PSMB1, PSMB2, PSMB3, PSMB4, PSMB5, PSMB6, PSMB7, PSMC1, PSMC2, PSMC3, PSMC4, PSMC5, PSMC6, PSMD1, PSMD11, PSMD12, PSMD13, PSMD14, PSMD2, PSMD3, PSMD6, PSMD7, PSMD8, RPS27A, RUNX1,
SEM1, SPI1, TAL1, TCF12, TCF3, TP73, UBA52, UBB, UBC, YAP1

Set: RUNX1 Regulates Transcription Of Genes Involved In Differentiation Of HSCs
